Organism: Escherichia coli K-12
Source: Gene Ontology annotations
Aspect: biological process
Evidence codes: IBA biological aspect of ancestor; IDA direct assay; IEA electronic annotation

Genes annotated directly (1):
- entF (apo-serine activating enzyme): acts upstream of or within, IDA PMID:1826089 | involved in, IBA; IEA

GO term: amino acid activation for nonribosomal peptide biosynthetic process
Activation of an amino acid for incorporation into a peptide by a nonribosomal process.
Identifier: GO:0043041
Parent terms: is a amino acid activation; part of nonribosomal peptide biosynthetic process
